Set: Taste sweet
Species: Homo sapiens
Database: Enrichr library DisGeNET
Set type: genes associated with a disease
Resource: https://www.disgenet.org

Genes (18):
ACKR3, ADRA1A, ADRA2B, BRS3, CXCR6, EDNRA, GCG, GNAT3, GPR42, LPAR2, PYY, SLC2A2, SLC5A1, SLC60A2, SSTR4, TAS1R1, TAS1R2, TAS1R3
